Organism: Homo sapiens
Source: Probes & Drugs

Targets (6):
- CSNK1D (casein kinase 1 delta): inhibitor; biochemical pActivity 6.22
- PKN3 (protein kinase N3): inhibitor; biochemical pActivity 5.85
- MAPKAPK2 (MAPK activated protein kinase 2): inhibitor; biochemical pActivity 6.25
- CSNK1E (casein kinase 1 epsilon): inhibitor; biochemical pActivity 6.06
- PIK3CD (phosphatidylinositol-4,5-bisphosphate 3-kinase catalytic subunit delta): inhibitor; biochemical pActivity 6.82
- MAPK14 (mitogen-activated protein kinase 14): inhibitor; biochemical pActivity 6.03

Compound: GW461487A
